# Coronavirus Perturbation; 357 Up Genes from GEN3VA Human Calu-3 2B4 cells; Accession: GSE45042 Platform: GPL6480 Entry 1

Organism: Homo sapiens
Source: Enrichr library COVID-19 Related Gene Sets 2021
Set type: gene sets from coronavirus studies: infection signatures, host interactors and screen hits
Resource: https://maayanlab.cloud/covid19/

Genes (291):
QRICH2, SPI1, SAMD14, TRIM43, ZCCHC13, RSPH10B, SLC22A14, STMN4, CGB1, IFNB1, TMEM88, PIK3R6, CDK5R2, TSPAN18, FAM167A, GLI3, BMP7, PLCB2, ZNF479, PDZRN3, OTOP3, OR7D4, APOH, UROC1, TMCO5A,
NEFH, GFAP, TLR4, PAX7, RHEBL1, NR4A3, NTRK3, DCD, ZEB1, FRZB, SLC22A6, COL9A2, GEM, HK1, IL27, MASP2, PI16, DMD, NLGN1, PLD2, STARD9, ACSM2A, OR13D1, KMO, CREB5,
DDIT3, ATF3, ARID5A, ZSCAN1, GABRA1, SOST, POU2F2, DUSP8, FERMT3, SLC5A5, ART1, IL2RB, SCML2, SLC8A2, SLA, GLI1, MAB21L2, TAGAP, TAF11, FLG, DGKQ, TRAF1, TAS2R46, SLC22A23, DRD4,
SPP2, NCKIPSD, IFNL1, FBXO40, DEFA3, FBXL22, CPT1C, SPOCK3, ADAM32, HSPB8, AOC3, VGLL2, TEX19, SLC5A10, ZC3H12A, FAM43B, KCNF1, SCARA5, MRO, ART4, ANKLE1, RFPL2, FAM209B, DNAJB1, LGI4,
PLD4, GNAT1, AMER2, TNFSF14, CNTN1, KDM6B, CCL26, TRIM49, JUN, CAPSL, AZIN2, PPP1R15A, SYT6, NPFFR2, CX3CR1, TBC1D21, IFNA10, CNKSR2, CCM2L, SUN5, LCA5L, QPRT, C1QB, KIR2DS4, MAGEA12,
CYP46A1, FAM187B, SLC5A12, PNLDC1, EGR1, PFN3, AHRR, HSPA6, CCL23, OIT3, SIGLEC7, MFSD6L, RAB30, CCR4, IL17F, OSM, PAEP, PTGER1, ZNF132, BPIFA3, OR2C1, SAMSN1, DUSP1, SSX2, OR2S2,
RGS14, SLC6A12, LIN28A, SLC5A11, ANK1, TREM1, BEST1, SYNGR4, PTGER3, PADI4, TGFB1I1, FOS, IL16, RBM11, LAPTM5, TREM2, ZNF880, CELF4, THRSP, PRLHR, RGMA, OR1F1, MYCT1, PRSS36, MYO18B,
ACTRT3, MAGEB1, AKAP17A, NOVA1, FGB, CRYAB, CCL27, HEPACAM2, EDN2, ADAMTS17, BPI, SCGB1D2, ACSM2B, PRAMEF2, CSF1, TRIML2, MPZ, HAO1, KRTAP5-8, CLEC2B, NLGN4X, UTY, CHST8, BNC2, LENEP,
TNFRSF9, RBM24, HTR3D, GJB7, RNF113B, LST1, LRRC39, APLNR, ARRDC4, ACSBG2, CCDC179, NLRP1, CD163, ZNF667, TCF23, AQP6, BAG3, RFPL3, ARC, B4GALT7, IFNL3, CXCL1, NRN1, MBP, SLC38A4,
IL36B, CLIC2, TMCO2, CCR8, KIF26B, TBX3, MT3, MLN, TRPC3, TGM4, ASCL2, PI15, RGS4, AOX1, UMODL1, ASXL3, ZNF597, FGF8, SLC25A25, MFHAS1, MMP12, MAP4K1, NPAP1, ADAMTS10, CXCL2,
CYP1A2, DLK1, ALOX12B, THBS2, SLC18A3, KIFC3, LIX1, CKMT2, RFPL1, CACNA1G, PLCL1, TNNT2, NSG1, GPT, MGARP, PDX1, COL3A1, ALOX5AP, RRAD, ALX4, TAGLN3, ESF1, UNC45B, SLC12A1, ISM1,
FBF1, EGR2, ACKR2, LCE2B, ATOH8, MRGPRX1, NOS2, LDB3, RGS22, COL13A1, SLC25A2, LTA, CASP14, MAGEB10, CSF2, AXDND1

Study: GSE45042
